# MAL2-11B

Organism: Homo sapiens
Source: Probes & Drugs

Targets (6):
- ATM (ATM serine/threonine kinase): biochemical pActivity 4.9
- MAPK1 (mitogen-activated protein kinase 1): biochemical pActivity 4.95
- MAPT (microtubule associated protein tau): biochemical pActivity 4.6
- POLB (DNA polymerase beta): biochemical pActivity 4.05
- PTPN11 (protein tyrosine phosphatase non-receptor type 11): biochemical pActivity 5.0
- RORC (RAR related orphan receptor C): biochemical pActivity 4.68
